ERK1 and ERK2 cascade
Homo sapiens, Harmonizome dataset GO Biological Process Annotations 2023

An intracellular protein kinase cascade containing at least ERK1 or ERK2 (MAPKs), a MEK (a MAPKK) and a MAP3K. The cascade can also contain two additional tiers: the upstream MAP4K and the downstream MAP Kinase-activated kinase (MAPKAPK). The kinases in each tier phosphorylate and activate the kinases in the downstream tier to transmit a signal within a cell. (Gene Ontology, GO_0070371)

Link: http://amigo.geneontology.org/amigo/term/GO_0070371
Set type: biological process
Association: gene-biological process associations from curated gene annotations
Measurement: association by literature curation

Genes (25):
APOA1 AVP CDK1 CTSH DUSP5 DUSP6 DUSP7 DUSP9 EGF FGF10 HTR2B IGF1 ITGAV KARS1 KDR LGALS9 MAP2K1 MAP2K2 MAPK1 MT3 MYC PTGER4 SOX9 ZFP36L1 ZFP36L2
